G protein-coupled opioid receptor activity
Rattus norvegicus, Gene Ontology annotations

Combining with an opioid (any narcotic derived from or resembling opium), and transmitting the signal across the membrane by activating an associated G-protein.

Identifier: GO:0004985
Parent terms: is a G protein-coupled receptor activity
Child terms with annotated genes: nociceptin receptor activity (1); beta-endorphin receptor activity (1); G protein-coupled enkephalin receptor activity (1); morphine receptor activity (1); dynorphin receptor activity (1)
Aspect: molecular function
Evidence codes: IDA direct assay; IEA electronic annotation; ISO sequence orthology; ISS sequence or structural similarity

Genes annotated directly (7):
- Mrgprx2 (MAS related GPR family member X2): enables, ISO
- Npbwr1 (neuropeptides B and W receptor 1): enables, IEA
- Oprd1 (opioid receptor, delta 1): enables, IEA; ISO
- Oprk1 (opioid receptor, kappa 1): enables, IEA; ISS; ISO
- Oprl1 (opioid related nociceptin receptor 1): enables, IEA
- Oprm1 (opioid receptor, mu 1): enables, IEA; ISO
- Sigmar1 (sigma non-opioid intracellular receptor 1): enables, IDA PMID:12438547; ISO

Shown not to apply (1):
- Sigmar1 : enables, ISO
